# Hypophosphatemia

Organism: Homo sapiens
Source: DisGeNET, all sources
Class: Disease or Syndrome

Score 0.3 or more (3):
SLC34A1 FGFR1 NR1I2

Score 0.1 to 0.3 (31):
- PHEX (phosphate regulating endopeptidase X-linked)
- FGF23 (fibroblast growth factor 23)
- SLC34A3 (solute carrier family 34 member 3)
- DMP1 (dentin matrix acidic phosphoprotein 1)
- FAM20C (FAM20C golgi associated secretory pathway kinase)
- VDR (vitamin D receptor)
- SLC2A2 (solute carrier family 2 member 2)
- NHERF1 (NHERF family PDZ scaffold protein 1)
- ALDOB (aldolase, fructose-bisphosphate B)
- CASR (calcium sensing receptor)
- AP2S1 (adaptor related protein complex 2 subunit sigma 1)
- CLCN5 (Cl-/H+ antiporter 5)
- CLCN7 (Cl-/H+ antiporter 7)
- COL4A3 (collagen type IV alpha 3 chain)
- CTNS (cystinosin, lysosomal cystine transporter)
- CYP27B1 (cytochrome P450 family 27 subfamily B member 1)
- FBN1 (fibrillin 1)
- GNAS (GNAS complex locus)
- MEN1 (menin 1)
- OCRL (OCRL inositol polyphosphate-5-phosphatase)
- PTH (parathyroid hormone)
- PTH1R (parathyroid hormone 1 receptor)
- TNFSF11 (TNF superfamily member 11)
- SUCLG1 (succinate-CoA ligase GDP/ADP-forming subunit alpha)
- GCM2 (GCM transcription factor 2)
- TCIRG1 (T cell immune regulator 1, ATPase H+ transporting V0 subunit a3)
- SNX10 (sorting nexin 10)
- CDC73 (cell division cycle 73)
- ALG13 (ALG13 UDP-N-acetylglucosaminyltransferase subunit)
- CYP2R1 (cytochrome P450 family 2 subfamily R member 1)
- PTCHD1-AS (PTCHD1 and PHEX antisense RNA)

Score below 0.1, mostly text-mined (35):
GPT, ENPP1, FGF2, HRAS, SFRP4, PER2, KL, AQP2, BCR, CST3, FGF7, FGFR3, CXCL8, NAP1L1, NRAS, SLC20A2, SMS, SRY, TCF21, NAPSA, CLOCK, RAPGEF5, ACOT8, NAMPT, NCKAP1,
DTL, TRMO, ANKH, MEPE, AZI2, CORO7, NAA25, GGTLC1, TAB3, LOC102724197

UMLS: C0085682
